succinate transport
Macaca mulatta, Gene Ontology annotations

The directed movement of succinate, the dianion of ethane dicarboxylic acid, into, out of or within a cell, or between cells, by means of some agent such as a transporter or pore.

Identifier: GO:0015744
Parent terms: is a C4-dicarboxylate transport
Child terms with annotated genes: succinate transmembrane transport (5)
Aspect: biological process
Evidence codes: IBA biological aspect of ancestor; IEA electronic annotation

Genes annotated directly (1):
- SLC13A5 (solute carrier family 13 member 5): involved in, IEA; IBA

Further genes annotated to more specific terms (4):
SLC13A2, SLC16A1, SLC25A10, SLC13A3
